GO term: positive regulation of neuroinflammatory response
Species: Mus musculus
Database: Gene Ontology annotations
Description: Any process that activates or increases the frequency, rate or extent of neuroinflammatory response.
Identifier: GO:0150078
Parent terms: is a positive regulation of inflammatory response; is a regulation of neuroinflammatory response
Regulates: positively regulates neuroinflammatory response
Child terms with annotated genes: positive regulation of astrocyte activation (3); positive regulation of microglial cell activation (8)
Aspect: biological process
Evidence codes: IDA direct assay; IEA electronic annotation; IMP mutant phenotype; ISO sequence orthology

Genes annotated directly (10):
- Ccl5 (C-C motif chemokine ligand 5): acts upstream of or within, ISO | involved in, IDA PMID:31898284
- Ccr1 (C-C motif chemokine receptor 1): acts upstream of or within, ISO | involved in, IDA PMID:31898284
- Ccr1l1 (C-C motif chemokine receptor 1 like 1): acts upstream of or within, ISO
- Mapk1 (mitogen-activated protein kinase 1): involved in, IDA PMID:31898284; IEA
- Mapk3 (mitogen-activated protein kinase 3): involved in, IDA PMID:31898284; IEA; ISO
- Mmp8 (matrix metallopeptidase 8): involved in, IMP (part of cellular response to lipopolysaccharide; occurs in microglial cell) PMID:25049354; ISO
- Nupr1 (nuclear protein transcription regulator 1): involved in, IMP PMID:16374777
- Plcg2 (phospholipase C, gamma 2): involved in, IEA; ISO
- Trem2 (triggering receptor expressed on myeloid cells 2): involved in, IMP PMID:25631124
- Ttc1 (tetratricopeptide repeat domain 1): acts upstream of or within, ISO | involved in, IDA PMID:31898284

Further genes annotated to more specific terms (8):
Clec16a Csf1r Ctsc Kcnn4 Lrrk2 Stap1 Tafa3 Ttbk1
